asxl2
Homo sapiens, Harmonizome dataset GeneRIF Biological Term Annotations

additional sex combs like transcriptional regulator 2. ASXL2 is a human homolog of the Drosophila asx gene. Drosophila asx is an enhancer of trithorax (see MIM 159555) and polycomb (see MIM 610231) (ETP) gene that encodes a chromatin protein with dual functions in transcriptional activation and silencing (Katoh and Katoh, 2003 [PubMed 12888926]).[supplied by OMIM, Sep 2009] (NCBI Entrez Gene Database, 55252)

Set type: biological term
Association: gene-biological term associations from literature-supported statements describing functions of genes
Measurement: association by literature curation

Genes (2):
- ASXL2 (ASXL transcriptional regulator 2)
- WTIP (WT1 interacting protein)
